Organism: Sus scrofa
Source: miEAA, GO Annotations indirect mature

microRNAs (1):
ssc-miR-143-3p

microRNA set: intracellular iron ion homeostasis (GO:0006879)
